Organism: Rattus norvegicus
Source: miEAA, GO Annotations indirect mature

microRNAs (1):
- rno-miR-30e-5p

microRNA set: positive regulation of autophagosome maturation (GO:1901098)
